Structure: hindbrain (part 6 of 6)
Species: Danio rerio
Database: Alliance of Genome Resources curated wild-type expression
Description: The most posterior of the three principal regions of the brain. In mammals and birds the hindbrain is divided into a rostral metencephalon and a caudal myelencephalon. In zebrafish, with the exception of the cerebellum, the ventral remainder of the metencephalon can be separated only arbitrarily from the more caudal myelencephalic portion of the medulla oblongata and thus these are not distinguished here. From Neuroanatomy of the Zebrafish Brain.
Identifier: ZFA:0000029
Synonyms: rhombencephalon
Parent terms: is a anatomical entity; is a multi-tissue structure; part of brain
Child terms with annotated genes: cerebellum (726); fourth ventricle (44); medulla oblongata (344); rhombomere (526); floor plate rhombomere region (15); rhombic lip (20); hindbrain nucleus (203); hindbrain commissure (1); hindbrain interneuron (12); cerebellar plate (16)
Aspect: zebrafish anatomy
Further genes annotated only to more specific terms: 453

Genes expressed here, continued:
- smad1: (Pharyngula:High-pec, RNA in situ); (Segmentation:14-19 somites, RNA in situ); 4 more
- smad2: (Pharyngula:Prim-5, RNA in situ) PMID:29522173
- smad3b: (Pharyngula:Prim-5, RNA in situ) PMID:12112463; (Pharyngula:Prim-5, RNA in situ) PMID:29522173
- smad7: (Segmentation:26+ somites, RNA in situ); (Pharyngula:Prim-5, RNA in situ); 6 more
- smad9: (Segmentation:14-19 somites, RNA in situ)
- smarca4a: (Pharyngula:Prim-5, RNA in situ) PMID:16894598
- smc1a: (Pharyngula:Prim-5, RNA in situ) PMID:26206533
- smc2: (Larval:Protruding-mouth, RNA in situ) PMID:19723591
- smc4: (Larval:Protruding-mouth, RNA in situ) PMID:19723591; (Pharyngula:Prim-25, RNA in situ); 1 more
- smoc2 (SPARC related modular calcium binding 2): (Pharyngula:Prim-15, RNA in situ) PMID:25044883; (Pharyngula:High-pec, RNA in situ); 5 more
- smox (spermine oxidase): (Pharyngula:High-pec, RNA in situ); (Hatching:Long-pec, RNA in situ)
- snap25a (synaptosome associated protein 25a): (Pharyngula:Prim-25, RNA in situ); (Pharyngula:Prim-5, RNA in situ) PMID:27605615
- snap25b: (Pharyngula:Prim-5, RNA in situ) PMID:27605615
- sncb: (Hatching:Long-pec, RNA in situ) PMID:29344929; (Pharyngula:Prim-5, RNA in situ) PMID:22128150
- sncgb: (Segmentation:20-25 somites, RNA in situ); (Pharyngula:Prim-25, RNA in situ) PMID:18521955; 6 more
- snx15: (Pharyngula:High-pec, RNA in situ); (Hatching:Long-pec, RNA in situ)
- socs1a (suppressor of cytokine signaling 1a): (Pharyngula:Prim-5, RNA in situ) PMID:21421851; (Hatching:Long-pec, RNA in situ) PMID:21421851
- sost: (Pharyngula:Prim-5, RNA in situ) PMID:22575304; (Segmentation:26+ somites, RNA in situ) PMID:22575304
- soul4: (Pharyngula:Prim-25, RNA in situ) PMID:21440679; (Hatching:Pec-fin, RNA in situ) PMID:21440679; 1 more
- sox10: (Hatching:Long-pec, RNA in situ) PMID:18996920; (Hatching:Long-pec, RNA in situ) PMID:16324829; 4 more
- sox11a: (Pharyngula:Prim-15, RNA in situ); (Pharyngula:Prim-25, RNA in situ); 6 more
- sox13: (Pharyngula:Prim-25, RNA in situ); (Segmentation:14-19 somites, RNA in situ); 4 more
- sox19a: (Pharyngula:Prim-5, RNA in situ); (Segmentation:20-25 somites, RNA in situ); 7 more
- sox19b: (Pharyngula:Prim-25, RNA in situ); (Pharyngula:Prim-25, RNA in situ) PMID:38850245; 7 more
- sox1a: (Pharyngula:Prim-5, RNA in situ) PMID:30760481; (Pharyngula:Prim-5, RNA in situ) PMID:31373552; 7 more
- sox1b (SRY-box transcription factor 1b): (Pharyngula:Prim-5, RNA in situ) PMID:30760481
- sox2 (SRY-box transcription factor 2): (Pharyngula:Prim-5, RNA in situ); (Pharyngula:Prim-5, RNA in situ) PMID:38850245; 14 more
- sox21a: (Pharyngula:Prim-25, RNA in situ); (Hatching:Long-pec, RNA in situ); 12 more
- sox21b: (Pharyngula:Prim-5, RNA in situ) PMID:21492149
- sox3: (Segmentation:14-19 somites, RNA in situ); (Larval:Protruding-mouth, RNA in situ); 10 more
- sox4a: (Segmentation:10-13 somites, RNA in situ) PMID:16055112; (Pharyngula:Prim-25, RNA in situ); 1 more
- sox4b: (Pharyngula:Prim-15, RNA in situ); (Pharyngula:Prim-25, RNA in situ)
- sox5: (Pharyngula:High-pec, RNA in situ); (Hatching:Long-pec, RNA in situ)
- sox7: (Pharyngula:Prim-5, RNA in situ) PMID:18377889
- sox9a: (Pharyngula:Prim-5, RNA in situ) PMID:24818983; (Pharyngula:Prim-5, RNA in situ) PMID:15689370; 3 more
- sox9b: (Hatching:Long-pec, RNA in situ) PMID:15689370; (Larval:Protruding-mouth, RNA in situ) PMID:22761277; 4 more
- sp8a: (Segmentation:14-19 somites, RNA in situ); (Pharyngula:High-pec, RNA in situ); 6 more
- sp8b: (Pharyngula:Prim-15, RNA in situ); (Segmentation:26+ somites, RNA in situ); 8 more
- spega (striated muscle enriched protein kinase a): (Pharyngula:Prim-25, RNA in situ); (Pharyngula:Prim-15, RNA in situ); 2 more
- spg11: (Hatching:Long-pec, RNA in situ) PMID:30165106
- spock1: (Segmentation:20-25 somites, RNA in situ); (Pharyngula:Prim-15, RNA in situ); 3 more
- spock3: (Pharyngula:Prim-25, RNA in situ); (Pharyngula:Prim-15, RNA in situ)
- spon1a (spondin 1a): (Pharyngula:Prim-5, RNA in situ) PMID:9441663
- spon1b: (Pharyngula:Prim-5, RNA in situ) PMID:9441663
- spon2a: (Pharyngula:Prim-5, RNA in situ) PMID:9441663
- spred2b: (Adult, RNA in situ) PMID:27427471
- spry1: (Adult, RNA in situ) PMID:18666124
- spry2: (Adult, RNA in situ) PMID:18666124
- spry4: (Adult, RNA in situ) PMID:18666124; (Pharyngula:Prim-5, RNA in situ) PMID:23361036
- spx: (Larval:Protruding-mouth, RNA in situ) PMID:30903017; (Larval:Days 7-13, RNA in situ) PMID:30903017; 2 more
- sqstm1: (Hatching:Long-pec, RNA in situ); (Pharyngula:High-pec, RNA in situ)
- srd5a2b: (Pharyngula:Prim-15, RNA in situ); (Pharyngula:Prim-25, RNA in situ); 2 more
- srrm4: (Pharyngula:Prim-25, RNA in situ) PMID:19737518; (Segmentation:14-19 somites, RNA in situ); 6 more
- ssb: (Pharyngula:Prim-5, RNA in situ); (Segmentation:26+ somites, RNA in situ); 1 more
- ssbp3b: (Pharyngula:Prim-5, RNA in situ)
- sst1.1: (Pharyngula:Prim-15, RNA in situ); (Segmentation:20-25 somites, RNA in situ); 10 more
- sst1.2: (Adult, RT-PCR) PMID:20472043
- sst5: (Adult, RT-PCR) PMID:20472043
- sst6.1: (Adult, RT-PCR) PMID:20472043
- sst6.2: (Adult, RT-PCR) PMID:20472043
- st6gal1: (Pharyngula:Prim-5, RNA in situ) PMID:20855889; (Pharyngula:Prim-25, RNA in situ) PMID:20855889
- st6gal2a: (Hatching:Long-pec, RNA in situ) PMID:20855889; (Pharyngula:Prim-25, RNA in situ) PMID:20855889; 1 more
- st6galnac5b: (Hatching:Long-pec, RNA in situ); (Pharyngula:High-pec, RNA in situ)
- st8sia1: (Hatching:Long-pec, RNA in situ) PMID:18642128; (Larval:Day 5, RNA in situ) PMID:18642128
- st8sia2: (Segmentation:20-25 somites, RNA in situ); (Pharyngula:Prim-25, RNA in situ); 7 more
- st8sia3: (Hatching:Long-pec, RNA in situ) PMID:18642128; (Pharyngula:Prim-25, RNA in situ) PMID:18642128
- st8sia4 (ST8 alpha-N-acetyl-neuraminide alpha-2,8-sialyltransferase 4): (Pharyngula:Prim-5, RNA in situ) PMID:18642128; (Pharyngula:Prim-25, RNA in situ) PMID:18642128
- st8sia5: (Pharyngula:Prim-5, RNA in situ) PMID:18642128
- st8sia6: (Larval:Day 5, RNA in situ) PMID:30709055; (Pharyngula:Prim-25, RNA in situ) PMID:30709055; 1 more
- stap2a: (Segmentation:20-25 somites, RNA in situ); (Segmentation:14-19 somites, RNA in situ); 2 more
- stc2a: (Pharyngula:High-pec, RNA in situ); (Pharyngula:Prim-15, RNA in situ); 2 more
- stmn1a: (Pharyngula:Prim-15, RNA in situ); (Pharyngula:Prim-25, RNA in situ); 1 more
- stmn2a: (Larval:Day 4, RNA in situ) PMID:19272335; (Hatching:Long-pec, RNA in situ) PMID:20621975; 4 more
- stmn2b: (Larval:Day 5, RNA in situ) PMID:19272335; (Segmentation:26+ somites, RNA in situ); 7 more
- stmn4: (Larval:Protruding-mouth, RNA in situ) PMID:21061380; (Segmentation:20-25 somites, RNA in situ); 12 more
- stmn4l: (Segmentation:26+ somites, RNA in situ); (Segmentation:20-25 somites, RNA in situ); 3 more
- strbp: (Segmentation:26+ somites, RNA in situ); (Hatching:Long-pec, RNA in situ); 6 more
- stum (stum, mechanosensory transduction mediator homolog): (Pharyngula:Prim-5, RNA in situ)
- sulf1: (Pharyngula:Prim-5, RNA in situ) PMID:20981828; (Pharyngula:Prim-5, RNA in situ) PMID:23959107; 1 more
- sulf2a: (Hatching:Long-pec, RNA in situ); (Segmentation:26+ somites, RNA in situ); 7 more
- sulf2b: (Segmentation:20-25 somites, RNA in situ) PMID:20981828; (Segmentation:14-19 somites, RNA in situ) PMID:20981828; 2 more
- suv39h1b: (Hatching:Long-pec, RNA in situ)
- svila: (Pharyngula:Prim-5, RNA in situ); (Segmentation:26+ somites, RNA in situ); 1 more
- swap70b: (Larval:Day 4, RNA in situ) PMID:20549738
- syn1: (Segmentation:14-19 somites, RNA in situ) PMID:25239370
- syn2a: (Segmentation:20-25 somites, RNA in situ) PMID:25239370
- syn2b: (Segmentation:20-25 somites, RNA in situ) PMID:25239370; (Pharyngula:Prim-15, RNA in situ) PMID:25239370; 1 more
- syne1a: (Pharyngula:Prim-15, RNA in situ); (Pharyngula:Prim-25, RNA in situ); 2 more
- syngap1a (synaptic Ras GTPase activating protein 1a): (Hatching:Long-pec, RNA in situ) PMID:25882707
- syngap1b: (Hatching:Long-pec, RNA in situ) PMID:25882707
- syngr1a: (Pharyngula:High-pec, RNA in situ); (Hatching:Long-pec, RNA in situ)
- syt11a: (Segmentation:20-25 somites, RNA in situ); (Pharyngula:Prim-5, RNA in situ); 3 more
- syt13: (Pharyngula:Prim-25, RNA in situ); (Larval:Day 5, RNA in situ); 1 more
- syt4: (Hatching:Long-pec, RNA in situ); (Pharyngula:High-pec, RNA in situ); 2 more
- syt9a (synaptotagmin IXa): (Hatching:Long-pec, RNA in situ); (Pharyngula:Prim-15, RNA in situ); 2 more
- tac1: (Pharyngula:Prim-15, RNA in situ); (Segmentation:26+ somites, RNA in situ); 8 more
- tac3a: (Larval:Day 5, RNA in situ) PMID:22689988; (Larval:Days 7-13, RNA in situ) PMID:22689988; 2 more
- tac3b: (Adult, RT-PCR) PMID:22689988
- tacc2: (Segmentation:26+ somites, RNA in situ); (Pharyngula:Prim-15, RNA in situ); 4 more
- tacc3: (Hatching:Long-pec, RNA in situ); (Pharyngula:High-pec, RNA in situ)
- tacr1a: (Hatching:Long-pec, RNA in situ) PMID:23256992; (Pharyngula:Prim-5, RNA in situ) PMID:23256992
- tacr1b: (Pharyngula:Prim-5, RNA in situ) PMID:23256992; (Hatching:Long-pec, RNA in situ) PMID:23256992
- tacr3a: (Adult, RT-PCR) PMID:22689988
- tacr3l: (Adult, RT-PCR) PMID:22689988
- tagln3b: (Segmentation:20-25 somites, RNA in situ); (Pharyngula:Prim-25, RNA in situ); 3 more
- tal1: (Segmentation:26+ somites, RNA in situ); (Pharyngula:Prim-15, RNA in situ); 6 more
- tanc2a: (Segmentation:26+ somites, RNA in situ); (Hatching:Long-pec, RNA in situ) PMID:36534563; 2 more
- tanc2b: (Hatching:Long-pec, RNA in situ) PMID:36534563
- tars1: (Pharyngula:Prim-5, RNA in situ) PMID:30902983; (Hatching:Long-pec, RNA in situ) PMID:30902983; 1 more
- tbc1d10ab: (Larval:Day 5, RNA in situ) PMID:34843939; (Larval:Days 7-13, RNA in situ) PMID:34843939
- tbc1d10b: (Larval:Day 5, RNA in situ) PMID:34843939; (Larval:Protruding-mouth, RNA in situ) PMID:34843939; 3 more
- tbl3: (Hatching:Long-pec, RNA in situ) PMID:22659140; (Pharyngula:High-pec, RNA in situ) PMID:22659140; 2 more
- tbx20: (Segmentation:14-19 somites, RNA in situ); (Segmentation:20-25 somites, RNA in situ); 7 more
- tbx2a: (Segmentation:26+ somites, RNA in situ); (Pharyngula:Prim-25, RNA in situ); 3 more
- tbx2b: (Pharyngula:Prim-5, RNA in situ) PMID:31488564
- tcf12: (Larval:Protruding-mouth, RNA in situ) PMID:31188878; (Pharyngula:Prim-5, RNA in situ); 9 more
- tcf4: (Hatching:Long-pec, RNA in situ) PMID:17478476
- tcf7: (Pharyngula:Prim-5, RNA in situ) PMID:15765502
- tcf7l1a: (Pharyngula:Prim-25, RNA in situ); (Pharyngula:Prim-15, RNA in situ)
- tcf7l2: (Larval:Day 4, RNA in situ) PMID:39368701; (Hatching:Long-pec, RNA in situ) PMID:12204269; 1 more
- tdh: (Pharyngula:Prim-5, RNA in situ); (Pharyngula:Prim-15, RNA in situ); 5 more
- tead1a: (Segmentation:14-19 somites, RNA in situ); (Pharyngula:High-pec, RNA in situ); 1 more
- tead3a: (Pharyngula:Prim-5, RNA in situ); (Segmentation:20-25 somites, RNA in situ); 1 more
- tekt1: (Segmentation:26+ somites, RNA in situ); (Segmentation:20-25 somites, RNA in situ); 1 more
- tenm1: (Larval:Day 5, RNA in situ) PMID:30914911; (Larval:Day 4, RNA in situ) PMID:30914911; 4 more
- tenm2a (teneurin transmembrane protein 2a): (Larval:Day 4, RNA in situ) PMID:30914911; (Larval:Day 5, RNA in situ) PMID:30914911; 2 more
- tenm3: (Larval:Protruding-mouth, RNA in situ) PMID:30914911
- tenm4: (Hatching:Long-pec, RNA in situ) PMID:30914911; (Pharyngula:Prim-5, RNA in situ) PMID:30914911; 3 more
- tfap2a: (Hatching:Long-pec, RNA in situ); (Hatching:Long-pec, RNA in situ) PMID:36117635; 11 more
- tfap2b: (Pharyngula:Prim-25, RNA in situ); (Pharyngula:High-pec, RNA in situ); 10 more
- tfap2e: (Pharyngula:Prim-5, RNA in situ) PMID:20862309
- tgds: (Larval:Day 5, RNA in situ) PMID:41159851; (Pharyngula:Prim-5, RNA in situ) PMID:41159851; 2 more
- th: (Pharyngula:Prim-25, immunohistochemistry) PMID:19605629; (Larval:Day 4, RNA in situ) PMID:23754957; 12 more
- thbs3a: (Hatching:Long-pec, RNA in situ); (Larval:Day 5, RNA in situ); 1 more
- thraa: (Pharyngula:Prim-5, RNA in situ) PMID:24877564
- thrb: (Hatching:Long-pec, RNA in situ) PMID:24877564; (Hatching:Long-pec, RNA in situ); 2 more
- thsd7aa: (Hatching:Long-pec, RNA in situ) PMID:21520329
- thumpd3: (Segmentation:14-19 somites, RNA in situ)
- timp2a: (Pharyngula:Prim-5, RNA in situ) PMID:24098510
- tjp1a: (Larval:Day 4, RNA in situ) PMID:17632043
- tjp1b: (Larval:Day 4, RNA in situ) PMID:17632043; (Hatching:Long-pec, RNA in situ) PMID:17632043
- tlcd1: (Larval:Day 4, RNA in situ) PMID:20549738
- tle3a: (Segmentation:14-19 somites, RNA in situ); (Pharyngula:Prim-15, RNA in situ); 1 more
- tln1: (Larval:Day 6, RNA in situ) PMID:26637167
- tlr3: (Segmentation:26+ somites, RNA in situ) PMID:15829296
- tlr4bb: (Segmentation:20-25 somites, RNA in situ); (Pharyngula:Prim-5, RNA in situ); 3 more
- tlx1: (Hatching:Long-pec, RNA in situ) PMID:31678534; (Hatching:Long-pec, RNA in situ) PMID:36494371; 4 more
- tmem178bb: (Pharyngula:Prim-25, RNA in situ); (Pharyngula:Prim-15, RNA in situ)
- tmem229b: (Pharyngula:High-pec, RNA in situ); (Segmentation:26+ somites, RNA in situ); 5 more
- tmem230a: (Segmentation:14-19 somites, RNA in situ) PMID:28542953
- tmem230b: (Pharyngula:Prim-5, RNA in situ) PMID:28542953
- tmem59l: (Pharyngula:High-pec, RNA in situ); (Pharyngula:Prim-25, RNA in situ); 6 more
- tmem87b: (Pharyngula:Prim-5, RNA in situ) PMID:24694933
- tmsb2: (Pharyngula:High-pec, RNA in situ) PMID:24732964; (Larval:Protruding-mouth, RNA in situ) PMID:24732964; 4 more
- tmtc2a: (Pharyngula:High-pec, RNA in situ); (Hatching:Long-pec, RNA in situ); 2 more
- tmtopsa: (Larval:Protruding-mouth, RNA in situ) PMID:23000151
- tnfrsf1a: (Hatching:Long-pec, RNA in situ) PMID:16888647
- tnfrsfa: (Hatching:Long-pec, RNA in situ) PMID:16888647
- tnfsf10l: (Hatching:Long-pec, RNA in situ) PMID:16888647
- tnika: (Segmentation:26+ somites, RNA in situ); (Pharyngula:Prim-5, RNA in situ); 1 more
- tob1a (transducer of ERBB2, 1a): (Pharyngula:Prim-25, RNA in situ); (Pharyngula:Prim-15, RNA in situ)
- top2a: (Larval:Protruding-mouth, RNA in situ) PMID:19380487
- tp53: (Pharyngula:Prim-25, RNA in situ) PMID:26225764
- tp53inp1 (tumor protein p53 inducible nuclear protein 1): (Pharyngula:Prim-25, RNA in situ); (Segmentation:20-25 somites, RNA in situ); 6 more
- tp73: (Pharyngula:Prim-5, RNA in situ) PMID:12859970; (Pharyngula:Prim-25, RNA in situ) PMID:12859970
- tpbg1b: (Pharyngula:Prim-25, RNA in situ); (Segmentation:26+ somites, RNA in situ); 5 more
- tph2: (Adult, RNA in situ) PMID:19003874; (Pharyngula:Prim-15, RNA in situ) PMID:17304529; 9 more
- tpi1b: (Pharyngula:Prim-25, RNA in situ); (Hatching:Long-pec, RNA in situ); 5 more
- traf4a: (Pharyngula:Prim-15, RNA in situ) PMID:15749085; (Pharyngula:Prim-25, RNA in situ) PMID:15749085; 1 more
- trarg1a (trafficking regulator of GLUT4 (SLC2A4) 1a (gene/pseudogene)): (Pharyngula:Prim-5, RNA in situ) PMID:24513284
- trh: (Larval:Protruding-mouth, RNA in situ) PMID:19234064
- trib3: (Pharyngula:Prim-5, RNA in situ) PMID:24292884
- trim36 (tripartite motif containing 36): (Pharyngula:Prim-25, RNA in situ); (Pharyngula:Prim-15, RNA in situ)
- trim46a: (Segmentation:14-19 somites, RNA in situ) PMID:33717417
- trim69 (tripartite motif containing 69): (Hatching:Long-pec, RNA in situ) PMID:27050765; (Pharyngula:Prim-5, RNA in situ) PMID:27050765; 1 more
- trim71: (Segmentation:26+ somites, RNA in situ); (Pharyngula:Prim-5, RNA in situ); 1 more
- trim8b (tripartite motif containing 8b): (Hatching:Long-pec, RNA in situ) PMID:23118857
- trpc3: (Hatching:Long-pec, RNA in situ) PMID:24038627
- trpc4a: (Hatching:Long-pec, RNA in situ) PMID:24038627
- trpc5a: (Larval:Day 5, RNA in situ) PMID:24038627
- trpc5b: (Hatching:Long-pec, RNA in situ) PMID:24038627
- trpm2: (Larval:Day 5, RNA in situ) PMID:23908157; (Hatching:Long-pec, RNA in situ) PMID:23908157; 1 more
- trpv1 (transient receptor potential cation channel, subfamily V, member 1): (Pharyngula:Prim-5, RNA in situ) PMID:23943873
- tsc2: (Pharyngula:Prim-15, RNA in situ) PMID:20959633; (Pharyngula:Prim-5, RNA in situ) PMID:20959633
- tsc22d1: (Pharyngula:Prim-5, RNA in situ) PMID:38850245
- tsga10: (Pharyngula:Prim-15, RNA in situ) PMID:32149372; (Pharyngula:Prim-5, RNA in situ) PMID:32149372; 1 more
- tshz1: (Segmentation:20-25 somites, RNA in situ) PMID:21714061; (Larval:Protruding-mouth, RNA in situ) PMID:17035100; 5 more
- tshz2: (Pharyngula:Prim-25, RNA in situ) PMID:20108322; (Pharyngula:Prim-5, RNA in situ) PMID:20108322; 4 more
- tshz3a: (Segmentation:20-25 somites, RNA in situ) PMID:21714061; (Segmentation:14-19 somites, RNA in situ) PMID:21714061
- tshz3b: (Segmentation:14-19 somites, RNA in situ) PMID:21714061; (Segmentation:20-25 somites, RNA in situ) PMID:20108322; 7 more
- tspan7: (Segmentation:20-25 somites, RNA in situ); (Segmentation:26+ somites, RNA in situ); 3 more
- ttc39c: (Segmentation:14-19 somites, RNA in situ)
- ttll10 (tubulin tyrosine ligase-like family, member 10): (Hatching:Long-pec, RNA in situ); (Pharyngula:High-pec, RNA in situ)
- tuba1b: (Segmentation:26+ somites, RNA in situ); (Segmentation:20-25 somites, RNA in situ); 2 more
- twist1a: (Segmentation:10-13 somites, RNA in situ) PMID:17567594; (Segmentation:5-9 somites, RNA in situ) PMID:17567594
- twist1b (twist family bHLH transcription factor 1b): (Segmentation:5-9 somites, RNA in situ) PMID:17567594; (Segmentation:10-13 somites, RNA in situ) PMID:17567594
- twist2: (Segmentation:20-25 somites, RNA in situ) PMID:17685477; (Segmentation:20-25 somites, RNA in situ) PMID:17567594; 3 more
- txnb: (Hatching:Long-pec, RNA in situ) PMID:31310794; (Pharyngula:Prim-25, RNA in situ); 1 more
- txndc12: (Hatching:Long-pec, RNA in situ) PMID:30359749; (Pharyngula:Prim-5, RNA in situ) PMID:30359749
- txnipa: (Segmentation:20-25 somites, RNA in situ); (Pharyngula:Prim-5, RNA in situ); 1 more
- txnrd3: (Pharyngula:High-pec, RNA in situ); (Pharyngula:Prim-25, RNA in situ); 2 more
- uacab: (Segmentation:14-19 somites, RNA in situ); (Pharyngula:Prim-15, RNA in situ); 1 more
- uba2: (Pharyngula:Prim-5, RNA in situ) PMID:34040189; (Pharyngula:Prim-15, RNA in situ) PMID:34040189
- uba5 (ubiquitin-like modifier activating enzyme 5): (Pharyngula:Prim-25, RNA in situ); (Pharyngula:Prim-5, RNA in situ); 3 more
- ube2h: (Hatching:Long-pec, RNA in situ) PMID:37208785; (Pharyngula:Prim-5, RNA in situ) PMID:37208785
- uchl1: (Hatching:Long-pec, RNA in situ); (Pharyngula:High-pec, RNA in situ); 2 more
- uhrf1: (Pharyngula:Prim-5, RNA in situ) PMID:17242348; (Pharyngula:Prim-15, RNA in situ) PMID:17242348; 1 more
- umps: (Segmentation:14-19 somites, RNA in situ)
- unc45a: (Pharyngula:High-pec, RNA in situ) PMID:18462713; (Pharyngula:Prim-5, RNA in situ) PMID:18462713
- unc5a: (Hatching:Long-pec, RNA in situ) PMID:23806443; (Pharyngula:Prim-25, RNA in situ) PMID:23806443
- unc5b: (Hatching:Long-pec, RNA in situ); (Pharyngula:High-pec, RNA in situ); 4 more
- unc5cb: (Hatching:Long-pec, RNA in situ) PMID:23806443; (Segmentation:20-25 somites, RNA in situ) PMID:23806443
- unc5da: (Pharyngula:Prim-25, RNA in situ) PMID:23806443; (Hatching:Long-pec, RNA in situ) PMID:23806443
- unc5db: (Hatching:Long-pec, RNA in situ) PMID:23806443; (Pharyngula:Prim-25, RNA in situ) PMID:23806443
- uncx: (Pharyngula:Prim-5, RNA in situ) PMID:31193955; (Pharyngula:Prim-15, RNA in situ) PMID:31193955; 3 more
- uncx4.1: (Pharyngula:Prim-15, RNA in situ) PMID:31193955; (Segmentation:14-19 somites, RNA in situ) PMID:31193955; 2 more
- urp1: (Adult, RT-PCR) PMID:25781313; (Adult, RNA in situ) PMID:25781313
- urp2: (Adult, RNA in situ) PMID:21447629; (Adult, RT-PCR) PMID:25781313
- utp20: (Hatching:Long-pec, RNA in situ); (Pharyngula:High-pec, RNA in situ)
- uts2d: (Pharyngula:Prim-5, RNA in situ) PMID:34655691; (Pharyngula:Prim-15, RNA in situ) PMID:34655691; 1 more
- valopa: (Larval:Protruding-mouth, RNA in situ) PMID:18036148; (Larval:Day 4, RNA in situ) PMID:18036148; 1 more
- valopb: (Pharyngula:Prim-5, RNA in situ) PMID:18036148; (Larval:Day 4, RNA in situ) PMID:18036148; 1 more
- vamp1a: (Segmentation:20-25 somites, RNA in situ); (Hatching:Long-pec, RNA in situ); 7 more
- vamp1b: (Pharyngula:Prim-15, RNA in situ); (Hatching:Long-pec, RNA in situ); 2 more
- vars1: (Larval:Protruding-mouth, RNA in situ) PMID:30755616; (Hatching:Long-pec, RNA in situ) PMID:30755616; 3 more
- vat1: (Segmentation:14-19 somites, RNA in situ)
- vcam1b: (Pharyngula:Prim-25, RNA in situ); (Segmentation:20-25 somites, RNA in situ); 3 more
- vdac3: (Pharyngula:Prim-5, RNA in situ); (Segmentation:26+ somites, RNA in situ); 1 more
- vegfaa: (Pharyngula:Prim-25, RNA in situ) PMID:21429983
- vegfab: (Pharyngula:Prim-25, RNA in situ) PMID:21429983
- veph1: (Pharyngula:Prim-15, RNA in situ); (Pharyngula:High-pec, RNA in situ); 2 more
- vezf1a: (Pharyngula:Prim-25, RNA in situ); (Pharyngula:Prim-15, RNA in situ)
- vgll4a: (Pharyngula:Prim-25, RNA in situ) PMID:29454044; (Larval:Protruding-mouth, RNA in situ) PMID:29454044; 2 more
- vgll4b: (Larval:Protruding-mouth, RNA in situ) PMID:29454044; (Pharyngula:Prim-25, RNA in situ) PMID:29454044; 1 more
- vgll4l: (Pharyngula:Prim-5, RNA in situ) PMID:29454044; (Pharyngula:Prim-25, RNA in situ) PMID:29454044
- vim: (Pharyngula:Prim-5, RNA in situ) PMID:9860133; (Pharyngula:Prim-5, RNA in situ); 12 more
- vip (vasoactive intestinal peptide): (Larval:Day 5, RNA in situ) PMID:28648499
- vipb: (Pharyngula:High-pec, RNA in situ); (Hatching:Long-pec, RNA in situ); 1 more
- vldlr: (Larval:Protruding-mouth, RNA in situ) PMID:22364494
- vsx1 (visual system homeobox 1 homolog, chx10-like): (Segmentation:20-25 somites, RNA in situ); (Hatching:Long-pec, RNA in situ); 5 more
- vsx2: (Pharyngula:Prim-5, RNA in situ) PMID:30813944; (Pharyngula:Prim-5, RNA in situ) PMID:12947416; 10 more
- vwa2: (Segmentation:14-19 somites, RNA in situ) PMID:19861176
- vwc2: (Hatching:Long-pec, RNA in situ) PMID:28448525; (Pharyngula:Prim-25, RNA in situ) PMID:28448525; 2 more
- vwc2l: (Pharyngula:Prim-25, RNA in situ) PMID:19852960
- wars1: (Larval:Protruding-mouth, RNA in situ) PMID:34872004; (Larval:Day 4, RNA in situ) PMID:34872004; 2 more
- wfikkn2a (info WAP, follistatin/kazal, immunoglobulin, kunitz and netrin domain containing 2a): (Hatching:Long-pec, RNA in situ) PMID:22937083
- wfikkn2b: (Hatching:Long-pec, RNA in situ) PMID:22937083
- wls: (Pharyngula:Prim-5, RNA in situ) PMID:29192226; (Hatching:Long-pec, RNA in situ) PMID:20652957
- wnt1: (Pharyngula:Prim-5, RNA in situ) PMID:29124181; (Segmentation:26+ somites, RNA in situ); 26 more
- wnt10a: (Pharyngula:Prim-15, RNA in situ) PMID:8330668
- wnt10b: (Pharyngula:Prim-25, RNA in situ); (Segmentation:26+ somites, RNA in situ); 6 more
- wnt3: (Pharyngula:Prim-5, RNA in situ) PMID:19452545; (Pharyngula:Prim-15, RNA in situ) PMID:19452545; 1 more
- wnt3a (wingless-type MMTV integration site family, member 3A): (Segmentation:14-19 somites, RNA in situ) PMID:18292601; (Segmentation:14-19 somites, RNA in situ) PMID:17137573; 5 more
- wnt4 (wingless-type MMTV integration site family, member 4): (Segmentation:14-19 somites, RNA in situ)
- wnt4b: (Larval:Protruding-mouth, RNA in situ) PMID:10704875
- wnt7aa: (Pharyngula:Prim-25, RNA in situ) PMID:21300182; (Pharyngula:Prim-5, RNA in situ) PMID:21300182; 2 more
- wnt7ab: (Segmentation:20-25 somites, RNA in situ) PMID:21300182; (Segmentation:14-19 somites, RNA in situ) PMID:21300182; 1 more
- wnt7bb: (Segmentation:20-25 somites, RNA in situ) PMID:21300182; (Pharyngula:Prim-5, RNA in situ) PMID:21300182; 2 more
- wt1a (WT1 transcription factor a): (Pharyngula:Prim-5, RNA in situ) PMID:35087838; (Segmentation:10-13 somites, RNA in situ) PMID:35087838; 1 more
- wtip (WT1 interacting protein): (Pharyngula:Prim-5, RNA in situ) PMID:23213452; (Pharyngula:Prim-15, RNA in situ) PMID:23213452; 1 more
- wu:fb17b07: (Segmentation:20-25 somites, RNA in situ); (Larval:Protruding-mouth, RNA in situ); 3 more
- wu:fb17b11: (Pharyngula:Prim-25, RNA in situ); (Hatching:Long-pec, RNA in situ)
- wu:fb23h02: (Hatching:Long-pec, RNA in situ)
- wu:fc11e07: (Segmentation:10-13 somites, RNA in situ) PMID:21787765
- wu:fc18c07 (wu:fc18c07): (Hatching:Long-pec, RNA in situ); (Larval:Protruding-mouth, RNA in situ); 1 more
- wu:fc24e06: (Pharyngula:Prim-25, RNA in situ); (Pharyngula:Prim-5, RNA in situ)
- wu:fc57f07: (Pharyngula:Prim-25, RNA in situ)
- wu:fj84e08: (Pharyngula:Prim-15, RNA in situ); (Pharyngula:Prim-25, RNA in situ); 1 more
- wu:fq19e02: (Pharyngula:Prim-5, RNA in situ); (Pharyngula:Prim-25, RNA in situ); 1 more
- wu:fq27d07: (Pharyngula:Prim-5, RNA in situ)
- wwtr1: (Segmentation:10-13 somites, RNA in situ) PMID:42207799; (Segmentation:10-13 somites, RNA in situ) PMID:26478012
- xrcc6: (Hatching:Long-pec, RNA in situ) PMID:17630212; (Pharyngula:Prim-5, RNA in situ) PMID:17630212
- yap1: (Pharyngula:Prim-5, RNA in situ) PMID:19393221; (Pharyngula:High-pec, RNA in situ); 2 more
- yars1: (Larval:Protruding-mouth, RNA in situ) PMID:34872004; (Pharyngula:Prim-5, RNA in situ) PMID:34872004
- ywhaba: (Pharyngula:Prim-5, RNA in situ) PMID:17127101; (Segmentation:14-19 somites, RNA in situ) PMID:17127101
- ywhabb: (Pharyngula:Prim-5, RNA in situ) PMID:17127101; (Segmentation:14-19 somites, RNA in situ) PMID:17127101
- ywhabl: (Pharyngula:Prim-5, RNA in situ) PMID:17127101; (Segmentation:14-19 somites, RNA in situ) PMID:17127101
- ywhae1: (Segmentation:14-19 somites, RNA in situ) PMID:17127101; (Pharyngula:Prim-5, RNA in situ) PMID:17127101
- ywhae2: (Segmentation:14-19 somites, RNA in situ) PMID:17127101
- ywhag1: (Hatching:Long-pec, RNA in situ); (Hatching:Long-pec, RNA in situ) PMID:17127101; 7 more
- ywhah: (Hatching:Long-pec, RNA in situ) PMID:17127101; (Pharyngula:Prim-5, RNA in situ) PMID:17127101
- ywhaqa: (Pharyngula:Prim-5, RNA in situ) PMID:17127101
- ywhaqb: (Pharyngula:Prim-5, RNA in situ) PMID:17127101; (Segmentation:14-19 somites, RNA in situ) PMID:17127101; 1 more
- ywhaz: (Segmentation:14-19 somites, RNA in situ) PMID:17127101; (Pharyngula:Prim-5, RNA in situ) PMID:17127101
- zbtb10: (Segmentation:20-25 somites, RNA in situ); (Pharyngula:Prim-5, RNA in situ); 3 more
- zbtb16a: (Pharyngula:Prim-25, RNA in situ); (Pharyngula:Prim-15, RNA in situ)
- zbtb18: (Pharyngula:Prim-5, RNA in situ)
- zc4h2: (Hatching:Long-pec, RNA in situ) PMID:23623388; (Pharyngula:Prim-5, RNA in situ) PMID:23623388
- zeb2a: (Segmentation:14-19 somites, RNA in situ)
- zeb2b: (Hatching:Long-pec, RNA in situ) PMID:18351671
- zfhx3b: (Hatching:Long-pec, RNA in situ); (Pharyngula:Prim-25, RNA in situ) PMID:38850245; 7 more
- zfhx4: (Pharyngula:Prim-5, RNA in situ) PMID:23684812; (Pharyngula:Prim-25, RNA in situ); 1 more
- zfp36l1a (ZFP36 like 1 zinc finger CCCH-type a): (Hatching:Long-pec, RNA in situ); (Pharyngula:High-pec, RNA in situ)
- zgc:100846: (Adult, RT-PCR) PMID:23720273; (Pharyngula:Prim-15, RNA in situ); 1 more
- zgc:112052: (Pharyngula:Prim-5, RNA in situ) PMID:33425903
- zgc:174888: (Hatching:Long-pec, RNA in situ); (Pharyngula:High-pec, RNA in situ)
- zgc:77225: (Segmentation:14-19 somites, RNA in situ)
- zgc:77375: (Segmentation:20-25 somites, RNA in situ); (Segmentation:26+ somites, RNA in situ); 1 more
- zgc:77784: (Hatching:Long-pec, RNA in situ); (Pharyngula:Prim-25, RNA in situ); 6 more
- zgc:92242: (Pharyngula:Prim-15, RNA in situ); (Segmentation:26+ somites, RNA in situ); 4 more
- zgc:92360: (Hatching:Long-pec, RNA in situ) PMID:40088134; (Pharyngula:Prim-15, RNA in situ) PMID:40088134; 1 more
- zgc:92827: (Segmentation:26+ somites, RNA in situ); (Pharyngula:Prim-25, RNA in situ); 5 more
- zhx3a: (Pharyngula:High-pec, RNA in situ); (Hatching:Long-pec, RNA in situ)
- zic1: (Pharyngula:Prim-25, RNA in situ) PMID:16822987; (Pharyngula:Prim-25, RNA in situ); 14 more
- zic2a: (Pharyngula:Prim-25, RNA in situ); (Hatching:Long-pec, RNA in situ); 14 more
- zic2b: (Segmentation:14-19 somites, RNA in situ) PMID:23937294
- zic3: (Pharyngula:Prim-5, RNA in situ); (Pharyngula:Prim-5, RNA in situ) PMID:30716445; 10 more
- zic4: (Pharyngula:Prim-15, RNA in situ); (Pharyngula:High-pec, RNA in situ); 10 more
- zic5: (Segmentation:20-25 somites, RNA in situ); (Pharyngula:Prim-15, RNA in situ); 7 more
- zmat1: (Pharyngula:Prim-15, RNA in situ); (Pharyngula:Prim-25, RNA in situ)
- zmat4a: (Larval:Day 5, RNA in situ); (Pharyngula:High-pec, RNA in situ); 1 more
- znf143a: (Pharyngula:Prim-5, RNA in situ) PMID:31969120
- znf143b: (Pharyngula:Prim-5, RNA in situ) PMID:31969120
- znf219: (Larval:Day 4, RNA in situ) PMID:24155663; (Hatching:Long-pec, RNA in situ) PMID:24155663; 1 more
- znf281b: (Segmentation:26+ somites, RNA in situ); (Segmentation:20-25 somites, RNA in situ); 5 more
- znf385b: (Hatching:Long-pec, RNA in situ); (Pharyngula:High-pec, RNA in situ); 1 more
- znf488: (Segmentation:26+ somites, RNA in situ); (Segmentation:14-19 somites, RNA in situ); 8 more
- znf503: (Pharyngula:Prim-5, RNA in situ); (Segmentation:20-25 somites, RNA in situ); 6 more
- znf513a: (Pharyngula:High-pec, RNA in situ); (Hatching:Long-pec, RNA in situ)
- znf536: (Pharyngula:High-pec, RNA in situ); (Hatching:Long-pec, RNA in situ); 7 more
- znf703: (Pharyngula:Prim-5, RNA in situ); (Hatching:Long-pec, RNA in situ); 6 more
- znf76: (Pharyngula:Prim-5, RNA in situ) PMID:30834156
- znf804a: (Pharyngula:Prim-5, RNA in situ) PMID:38850245
- znrf1: (Segmentation:26+ somites, RNA in situ); (Pharyngula:Prim-5, RNA in situ); 1 more
- zswim6: (Hatching:Long-pec, RNA in situ) PMID:25105228
- zwi: (Larval:Day 4, RNA in situ) PMID:19126863; (Larval:Protruding-mouth, RNA in situ) PMID:19126863
